# Marles Greenberg Persaud Syndrome

Organism: Rattus norvegicus
Source: Rat Genome Database disease ontology annotations
Evidence codes: ISO sequence orthology

Genes annotated directly (1):
- Frem1 (Fras1 related extracellular matrix 1): ISO from OMIM; ISO PMID:21507892; ISO from CTD PMID:23221805; 1 more

Identifier: DOID:9003259
Synonyms: Manitoba Oculotrichoanal Syndrome; Manitoba Trichoanal syndrome; Marles syndrome; MOTA; OCULOTRICHOANAL SYNDROME
Parent terms: is a coloboma; is a syndrome; is a Hypertelorism; is a Multiple Abnormalities
